Organism: Gallus gallus
Source: miEAA, miRBase Seed family mature

microRNAs (2):
- gga-miR-1601
- gga-miR-1673

microRNA set: GUGUGAG
